Organism: Macaca mulatta
Source: Gene Ontology annotations
Aspect: molecular function
Evidence codes: IEA electronic annotation

Genes annotated directly (1):
- CYP7B1 (cytochrome P450 family 7 subfamily B member 1): enables, IEA

GO term: 25-hydroxycholesterol 7-alpha-hydroxylase activity
Catalysis of the reactions: 25-hydroxycholesterol + O2 + reduced [NADPH--hemoprotein reductase] = 7alpha,25-dihydroxycholesterol + H+ + H2O + oxidized [NADPH--hemoprotein reductase]. Also converts (25R)-cholest-5-ene-3beta,26-diol to (25R)-cholest-5-en-3beta,7alpha,26-triol.
Identifier: GO:0033783
Parent terms: is a steroid 7-alpha-hydroxylase activity; is a oxidoreductase activity, acting on paired donors, with incorporation or reduction of molecular oxygen, reduced flavin or flavoprotein as one donor, and incorporation of one atom of oxygen
